Transcription factor: ZNF160 (zinc finger protein 160)
Species: Homo sapiens
Database: ChEA3 tissue library, adipose
Content: genes co-expressed with the factor in samples of this tissue

Co-expressed genes (300):
FOXJ3, OGA, KLHL3, ZNF33A, DGKE, NSD3, PREX2, DENND11, N4BP2L2, NR2C2, DMTF1, STARD9, ZNF736, SP1, NKTR, ZNF224, DDX17, CNTNAP3B, ZNF514, PTPRB, KANSL1L, ZNF441, ZNF280D, CFLAR, KLF8,
ZNF621, LAMA3, FAM13A, RRN3P1, COL25A1, THUMPD1, KRIT1, ITSN2, SECISBP2, SENP7, EPB41L2, CEP95, MYO5C, TACC1, POGZ, CEP68, ATG14, RMND5A, SHE, SHROOM4, MDM4, ADGRF5, ALPK1, F8, TMC7,
ZNF662, PIKFYVE, APBB2, ENOSF1, GATAD1, FIGN, SMARCA2, KDM3B, TRMT10B, ZNF75D, SH3D19, MPDZ, BICRAL, ZKSCAN8, KLHL24, ZC3H11A, RP11-632K20.7, LRCH1, ABLIM1, CAPS2, ITGA1, AFDN, FLT1, EEF2K, TARBP1,
KDM7A, ZMAT1, ABCA5, ATG2B, GPRASP1, ZNF704, SENP6, ZNF84, NCBP3, RNPC3, DNM3, TNRC6A, SCAND2P, USP13, EXOC6B, UACA, ALG13, PTGR3, CLASP2, B4GALNT2, RBM5, ABCA10, PEX1, ZNF431, ELK4,
MAGI1, KDM3A, ANGEL2, PER3, FRYL, EIF4EBP2, CTD-2245F17.3, LNX1, CASP10, MBTD1, PCF11, EZH1, DICER1, CCDC66, EFCAB14, NPIPB4, ZNF655, BLTP1, RBMS2, MYSM1, ARHGAP21, KANSL3, SIK2, KLF3, NPHP3,
POLI, MCC, CTNND1, PCM1, AFF1, TCF4, SASH1, PPP1R12B, PHLDB2, GOLGA8N, OGT, ZBTB44, KDR, USP31, ZSCAN30, MRTFB, AGO4, ZNF841, DPY19L2P1, ARHGAP29, PTPRM, AKAP11, DOCK9, ZDHHC21, MLLT10,
RCOR3, RBM26, ZNF875, CRYBG3, ABCA9, REV1, BCL2, ATF7IP2, ARID4A, RNF180, LRRC8C, PLEKHH2, ZFP14, ZNF366, GHR, XRN1, PECAM1, PPP1R9A, ZNF136, RIMKLB, CNTNAP3, CFAP44, ZNF347, ARHGEF7, ATOSA,
CEP162, DMAC2L, ZNF292, AC013461.1, HYCC2, GOLGB1, PNISR, CCNT2, CEP126, RBMS3, HECW2, SOX5, SETD7, MSS51, CDS2, RALGAPA2, LYST, GON4L, SGK3, PROX2, GABRE, ZNF587, FPGT-TNNI3K, ZMYM6, ESYT2,
NCOA1, MON2, FAM184A, MASP2, PKN2, YTHDC1, SCAI, INO80D, RELCH, RNF38, FRY, MARF1, SLC25A27, TAL1, C2CD2, PLEKHM3, SCAF11, ELF2, BRAF, ITSN1, PHC3, ANKRD29, UBN2, DMD, CYP2R1,
YTHDC2, MKLN1, CEP112, CH17-472G23.4, PRKCH, COBLL1, SLC35A3, SNRK, PRPF3, CD2AP, DSC2, UBAP1L, AP000347.2, BTBD8, FBXO25, TTC17, PPP4R1L, GOLGA4, SMAD4, CREBRF, LVRN, SORBS1, AHCTF1, MED13L, CCDC186,
FGD4, ABO, ZNF529, ATF7IP, DIAPH2, WHAMMP3, ZNF493, SLK, ZNF507, ZNF789, LRRC37A2, GARRE1, RP11-488L18.4, BRWD1, TFDP2, FNBP4, ZNF264, ABCA8, ZNF7, PCMTD1, ARHGEF6, TAF8, ERCC5, PELI2, AC024560.3,
ZNF418, SCN11A, FOXN3, GPR155, ZNF700, CENATAC, GAB1, RP11-33B1.1, DDR2, CCDC50, CFAP70, CNTRL, TEAD1, SH3BGRL2, TANC1, WNK1, ALG10B, POU2F1, DGKH, SESTD1, CCT6A3P, DPP8, GPBP1L1, PIGL, LUC7L2
